Organism: Dictyostelium discoideum
Source: Gene Ontology annotations
Aspect: molecular function
Evidence codes: IBA biological aspect of ancestor; IEA electronic annotation

Genes annotated directly (2):
- srfA (MADS-box transcription factor): enables, IEA
- srfB (hypothetical protein): enables, IEA

Genes annotated directly: enables, IBA (9):
DDB_G0267532 DDB_G0268866 DDB_G0270410 DDB_G0270760 DDB_G0279863 DDB_G0283945 DDB_G0284441 DDB_G0291904 jcdH

Further genes annotated to more specific terms (49):
bdp1 brf1 bzpC bzpF bzpJ bzpL DDB_G0268506 DDB_G0269842 DDB_G0270046 DDB_G0273231 DDB_G0273679 DDB_G0274687 DDB_G0275091 DDB_G0279565 DDB_G0279767 DDB_G0281165 DDB_G0283201 DDB_G0290073 DDB_G0291342 DDB_G0293846 dstA dstB dstC dstD E2F
gtaQ gtaT gtaX hbx10 hbx11 hbx2 hbx3 hbx4 hbx6 hbx9 mybA mybAA mybB mybC mybD mybL mybN mybQ nfyB nfyC-1 nfyC-2 srfC srfD trfA

GO term: cis-regulatory region sequence-specific DNA binding
Binding to a specific upstream regulatory DNA sequence (transcription factor recognition sequence or binding site, located in cis relative to the transcription start site (i.e., on the same strand of DNA) of a gene transcribed by some RNA polymerase. Cis-regulatory sites are often referred to as a sequence motifs, enhancers, or silencers.
Identifier: GO:0000987
Parent terms: is a transcription cis-regulatory region binding
Child terms with annotated genes: RNA polymerase II cis-regulatory region sequence-specific DNA binding (45); RNA polymerase III cis-regulatory region sequence-specific DNA binding (8)
